Gene list: NFIC (part 1 of 4)
Species: Homo sapiens
Database: Harmonizome dataset ENCODE Transcription Factor Targets
Description: nuclear factor I/C (CCAAT-binding transcription factor). The protein encoded by this gene belongs to the CTF/NF-I family. These are dimeric DNA-binding proteins, and function as cellular transcription factors and as replication factors for adenovirus DNA replication. Alternatively spliced transcript variants encoding different isoforms have been described for this gene. [provided by RefSeq, Oct 2011] (NCBI Entrez Gene Database, 4782)
Link: http://www.ncbi.nlm.nih.gov/gene/4782
Set type: transcription factor
Association: target gene-transcription factor associations by binding of transcription factor near transcription start site of gene
Measurement: transcription factor DNA-binding by ChIP-seq

Genes (10899):
A1BG, A1BG-AS1, A1CF, A2M, AAA1, AAAS, AADAT, AAGAB, AAK1, AAMDC, AAMP, AANAT, AAR2, AARS1, AARS2, AARSD1, AASDH, AASDHPPT, AATF, ABAT, ABCA1, ABCA10, ABCA11P, ABCA12, ABCA15P,
ABCA17P, ABCA2, ABCA3, ABCA5, ABCA7, ABCB10, ABCB4, ABCB6, ABCB8, ABCC10, ABCC11, ABCC13, ABCC2, ABCC3, ABCC4, ABCC5, ABCD2, ABCD3, ABCD4, ABCE1, ABCF2, ABCF3, ABCG2, ABCG4, ABCG5,
ABCG8, ABHD1, ABHD10, ABHD11, ABHD12, ABHD13, ABHD14A, ABHD14A-ACY1, ABHD14B, ABHD15, ABHD17B, ABHD17C, ABHD18, ABHD2, ABHD3, ABHD4, ABHD5, ABHD6, ABHD8, ABI1, ABI2, ABI3, ABITRAM, ABL1, ABLIM1,
ABR, ABRACL, ABRAXAS1, ABRAXAS2, ABT1, ABTB1, ABTB2, ACAA1, ACAA2, ACACA, ACAD10, ACAD11, ACAD8, ACAD9, ACADM, ACADSB, ACADVL, ACAP1, ACAP2, ACAP3, ACAT1, ACAT2, ACBD3, ACBD4, ACBD5,
ACBD6, ACBD7, ACCS, ACD, ACE2, ACER2, ACER3, ACHE, ACIN1, ACKR3, ACLY, ACO2, ACOT1, ACOT11, ACOT13, ACOT2, ACOT4, ACOT7, ACOT8, ACOT9, ACOX1, ACOX2, ACOX3, ACP1, ACP2,
ACP3, ACP5, ACP6, ACSF2, ACSF3, ACSL1, ACSL3, ACSL5, ACSM3, ACSM5, ACSS1, ACSS2, ACSS3, ACTA2, ACTB, ACTBL2, ACTG1, ACTL10, ACTL6A, ACTMAP, ACTN1, ACTN2, ACTN3, ACTN4, ACTR1A,
ACTR1B, ACTR2, ACTR3, ACTR3B, ACTR3C, ACTR5, ACTR6, ACTRT3, ACVR1, ACVR2A, ACY1, ACY3, ACYP2, ADA, ADAM10, ADAM15, ADAM17, ADAM19, ADAM22, ADAM8, ADAM9, ADAMDEC1, ADAMTS1, ADAMTS12, ADAMTS14,
ADAMTS15, ADAMTS3, ADAMTS4, ADAMTS5, ADAMTS6, ADAMTS7, ADAMTS9, ADAMTS9-AS2, ADAMTSL1, ADAMTSL3, ADAP2, ADAR, ADARB1, ADARB2, ADAT1, ADAT2, ADAT3, ADCK1, ADCK2, ADCK5, ADCY10, ADCY4, ADD1, ADD3, ADGRA3,
ADGRB2, ADGRE2, ADGRE5, ADGRF1, ADGRF3, ADGRG1, ADGRG3, ADGRG5, ADGRG6, ADGRL1, ADGRL2, ADH4, ADH5, ADH6, ADHFE1, ADI1, ADIG, ADIPOR2, ADISSP, ADK, ADM, ADM2, ADM5, ADNP, ADNP2,
ADO, ADORA1, ADORA2A, ADORA2B, ADORA3, ADPGK, ADPRH, ADPRM, ADPRS, ADRA2A, ADRB1, ADRB2, ADRM1, ADSL, ADSS1, ADSS2, AEBP2, AEN, AFAP1, AFAP1L2, AFDN, AFDN-DT, AFF1, AFF3, AFF4,
AFG1L, AFG2A, AFG2B, AFG3L1P, AFG3L2, AFM, AFMID, AFP, AFTPH, AGA, AGAP1, AGAP11, AGAP3, AGBL2, AGBL3, AGBL5, AGER, AGFG1, AGFG2, AGGF1, AGK, AGL, AGMAT, AGMO, AGO2,
AGO3, AGPAT1, AGPAT2, AGPAT3, AGPAT4, AGPAT4-IT1, AGPAT5, AGPS, AGR2, AGRN, AGT, AGTPBP1, AGTRAP, AGXT, AGXT2, AHCTF1, AHCY, AHCYL1, AHCYL2, AHDC1, AHI1, AHI1-DT, AHNAK, AHNAK2, AHR,
AHSA1, AHSA2P, AHSG, AICDA, AIDA, AIFM2, AIFM3, AIG1, AIM2, AIMP1, AIMP2, AIP, AIRIM, AJM1, AJUBA, AK1, AK2, AK3, AK4, AK5, AK7, AK8, AK9, AKAP1, AKAP10,
AKAP11, AKAP13, AKAP17A, AKAP19, AKAP7, AKAP8, AKAP8L, AKAP9, AKIP1, AKIRIN1, AKIRIN2, AKR1A1, AKR1B1, AKR1B10, AKR1B15, AKR1C3, AKR1C4, AKT1S1, AKT2, AKTIP, ALAD, ALAS1, ALB, ALCAM, ALDH16A1,
ALDH18A1, ALDH1B1, ALDH1L1, ALDH2, ALDH3A1, ALDH3A2, ALDH3B1, ALDH4A1, ALDH5A1, ALDH6A1, ALDH7A1, ALDH9A1, ALDOA, ALDOC, ALG1, ALG10, ALG10B, ALG11, ALG12, ALG13, ALG14, ALG1L1P, ALG2, ALG3, ALG5,
ALG6, ALG8, ALG9, ALKBH1, ALKBH2, ALKBH3, ALKBH4, ALKBH5, ALKBH6, ALKBH7, ALKBH8, ALLC, ALMS1, ALOX12P2, ALOX15B, ALOX5, ALOXE3, ALPK1, ALS2, ALS2CL, ALYREF, AMACR, AMBP, AMD1, AMDHD1,
AMDHD2, AMER1, AMH, AMIGO1, AMIGO2, AMIGO3, AMMECR1L, AMN, AMN1, AMOTL1, AMOTL2, AMPD2, AMPH, AMT, AMZ2, AMZ2P1, ANAPC1, ANAPC10, ANAPC11, ANAPC13, ANAPC15, ANAPC16, ANAPC2, ANAPC4, ANAPC5,
ANAPC7, ANG, ANGEL1, ANGEL2, ANGPTL1, ANGPTL2, ANGPTL4, ANGPTL6, ANGPTL8, ANK2, ANKAR, ANKFY1, ANKHD1, ANKHD1-EIF4EBP3, ANKIB1, ANKLE1, ANKLE2, ANKMY2, ANKRA2, ANKRD1, ANKRD10, ANKRD11, ANKRD12, ANKRD13A, ANKRD13B,
ANKRD13C, ANKRD13C-DT, ANKRD13D, ANKRD16, ANKRD17, ANKRD18A, ANKRD18DP, ANKRD19P, ANKRD2, ANKRD22, ANKRD24, ANKRD26, ANKRD27, ANKRD28, ANKRD31, ANKRD33B, ANKRD34A, ANKRD36, ANKRD36B, ANKRD37, ANKRD39, ANKRD40, ANKRD40CL, ANKRD42, ANKRD46,
ANKRD49, ANKRD50, ANKRD52, ANKRD54, ANKRD63, ANKRD65, ANKRD9, ANKS1A, ANKS3, ANKS4B, ANKZF1, ANLN, ANO1, ANO5, ANO6, ANO8, ANP32A, ANP32B, ANP32E, ANPEP, ANTKMT, ANTXR2, ANTXRL, ANXA1, ANXA11,
ANXA2, ANXA2R, ANXA3, ANXA4, ANXA5, ANXA6, ANXA7, ANXA9, AOC2, AOC3, AOC4P, AOPEP, AOX1, AP1AR, AP1B1, AP1G1, AP1G2, AP1M1, AP1S2, AP1S3, AP2A1, AP2B1, AP2M1, AP2S1, AP3B1,
AP3B2, AP3M1, AP3M2, AP3S1, AP3S2, AP4B1, AP4E1, AP4M1, AP4S1, AP5M1, AP5S1, AP5Z1, APAF1, APBA2, APBA3, APBB1IP, APBB2, APBB3, APC, APEH, APEX1, APH1A, API5, APIP, APLF,
APLN, APLP2, APMAP, APOA1, APOA2, APOA5, APOB, APOBEC3B, APOBEC3C, APOBEC3D, APOBEC3F, APOBEC3G, APOBEC3H, APOBEC4, APOBR, APOC1, APOC1P1, APOC2, APOC3, APOE, APOF, APOH, APOL1, APOL2, APOL4,
APOL6, APOLD1, APOM, APOO, APOOL, APP, APPBP2, APPL1, APPL2, APRG1, APRT, APTX, AQP11, AQP3, AQP4-AS1, AQP5, AQP6, AQR, ARAP1, ARAP2, ARAP3, ARB2A, ARB2BP, ARC, ARCN1,
AREL1, ARF1, ARF3, ARF4, ARF5, ARF6, ARFGAP1, ARFGAP2, ARFGAP3, ARFGEF1, ARFGEF2, ARFIP1, ARFIP2, ARFRP1, ARG1, ARG2, ARHGAP1, ARHGAP10, ARHGAP11A, ARHGAP11B, ARHGAP12, ARHGAP15, ARHGAP17, ARHGAP18, ARHGAP19,
ARHGAP19-SLIT1, ARHGAP21, ARHGAP22, ARHGAP23, ARHGAP24, ARHGAP25, ARHGAP27, ARHGAP29, ARHGAP30, ARHGAP31, ARHGAP4, ARHGAP42, ARHGAP45, ARHGAP5, ARHGAP5-AS1, ARHGAP8, ARHGAP9, ARHGDIA, ARHGDIB, ARHGEF1, ARHGEF10, ARHGEF12, ARHGEF16, ARHGEF17, ARHGEF19,
ARHGEF2, ARHGEF28, ARHGEF3, ARHGEF35, ARHGEF37, ARHGEF39, ARHGEF40, ARHGEF5, ARID1A, ARID1B, ARID2, ARID3A, ARID3B, ARID4A, ARID4B, ARID5A, ARID5B, ARIH1, ARIH2, ARIH2OS, ARK2N, ARL1, ARL11, ARL14EP, ARL15,
ARL16, ARL17A, ARL2, ARL2-SNX15, ARL2BP, ARL3, ARL4A, ARL4D, ARL5A, ARL5B, ARL6, ARL6IP1, ARL6IP4, ARL6IP5, ARL6IP6, ARL8A, ARL8B, ARMC1, ARMC10, ARMC2, ARMC5, ARMC6, ARMC7, ARMC8, ARMC9,
ARMCX3, ARMCX5, ARMCX5-GPRASP2, ARMH1, ARMH3, ARNT, ARPC1A, ARPC1B, ARPC2, ARPC3, ARPC4, ARPC4-TTLL3, ARPC5, ARPC5L, ARPP19, ARRB1, ARRB2, ARRDC1, ARRDC1-AS1, ARRDC2, ARRDC3, ARRDC4, ARSB, ARSD, ARSF,
ARSG, ARSJ, ARSK, ART3, ART4, ARTN, ARV1, AS3MT, ASAH1, ASAH2, ASAH2B, ASAP1, ASAP2, ASB1, ASB13, ASB16-AS1, ASB2, ASB3, ASB5, ASB6, ASB7, ASB8, ASB9, ASCC1, ASCC2,
ASCC3, ASCL1, ASF1A, ASF1B, ASGR1, ASGR2, ASH1L, ASH2L, ASIC1, ASIC3, ASL, ASNS, ASNSD1, ASPA, ASPH, ASPHD1, ASPHD2, ASPM, ASPN, ASPNAT, ASPSCR1, ASS1, ASTE1, ASTL, ASXL1,
ASXL2, ATAD1, ATAD2, ATAD2B, ATAD3A, ATAD3B, ATAD5, ATE1, ATF1, ATF2, ATF3, ATF4, ATF5, ATF6, ATF6B, ATF7, ATF7IP, ATF7IP2, ATG10, ATG101, ATG12, ATG13, ATG14, ATG16L1, ATG16L2,
ATG2A, ATG2B, ATG3, ATG4B, ATG4C, ATG4D, ATG5, ATG9A, ATIC, ATL1, ATL2, ATL3, ATM, ATMIN, ATN1, ATOH1, ATOSA, ATOX1, ATP10D, ATP11A, ATP11B, ATP11C, ATP13A1, ATP13A2, ATP1A1,
ATP1A1-AS1, ATP1A3, ATP1B1, ATP1B3, ATP2A2, ATP2B4, ATP2C1, ATP5F1A, ATP5F1B, ATP5F1C, ATP5F1D, ATP5F1E, ATP5IF1, ATP5MC1, ATP5MC2, ATP5MC3, ATP5ME, ATP5MF, ATP5MF-PTCD1, ATP5MG, ATP5MGL, ATP5MJ, ATP5PB, ATP5PD, ATP5PF,
ATP5PO, ATP6AP1, ATP6AP2, ATP6V0A1, ATP6V0A2, ATP6V0B, ATP6V0C, ATP6V0CP3, ATP6V0D1, ATP6V0E1, ATP6V0E2, ATP6V1A, ATP6V1C1, ATP6V1D, ATP6V1E1, ATP6V1E2, ATP6V1G1, ATP6V1G2, ATP6V1H, ATP7A, ATP7B, ATP8A1, ATP8B1, ATP8B2, ATP8B3,
ATP9A, ATP9B, ATPAF1, ATPAF2, ATPSCKMT, ATR, ATRAID, ATRIP, ATRN, ATXN1, ATXN1L, ATXN2, ATXN2L, ATXN3, ATXN7, ATXN7L2, ATXN7L3, ATXN7L3B, AUH, AUNIP, AUP1, AURKA, AURKAIP1, AURKB, AVEN,
AVIL, AVL9, AVPI1, AVPR2, AXDND1, AXIN2, AZI2, AZIN1, B2M, B3GALNT2, B3GALT1, B3GALT4, B3GALT6, B3GAT2, B3GAT3, B3GLCT, B3GNT1, B3GNT2, B3GNT3, B3GNT5, B3GNT6, B3GNT7, B3GNT9, B4GALT1, B4GALT2,
B4GALT3, B4GALT4, B4GALT5, B4GALT6, B4GALT7, B9D1, B9D2, BABAM1, BABAM2, BACC1, BACE1, BACE2, BAD, BAG1, BAG2, BAG3, BAG4, BAG5, BAGE, BAGE2, BAGE3, BAGE4, BAGE5, BAIAP2, BAIAP2L1,
BAK1, BANF1, BANK1, BANP, BAP1, BARD1, BARHL1, BARX1, BASP1, BASP1-AS1, BATF, BATF2, BATF3, BAX, BAZ1A, BAZ1B, BAZ2A, BAZ2B, BBC3, BBIP1, BBLN, BBOF1, BBS1, BBS10, BBS12,
BBS2, BBS4, BBS5, BBX, BCAM, BCAP29, BCAR1, BCAR3, BCAS1, BCAS2, BCAS3, BCAS4, BCAT1, BCAT2, BCCIP, BCDIN3D, BCKDHA, BCKDHB, BCKDK, BCL10, BCL2, BCL2A1, BCL2L1, BCL2L11, BCL2L12,
BCL2L13, BCL2L15, BCL2L2, BCL2L2-PABPN1, BCL3, BCL6, BCL6B, BCL7A, BCL7B, BCL7C, BCL9, BCL9L, BCLAF1, BCOR, BCR, BCS1L, BDH1, BDH2, BDKRB1, BDKRB2, BDNF-AS, BDP1, BEAN1, BECN1, BEND3,
BEND6, BEST1, BEST4, BET1, BET1L, BEX1, BEX3, BFAR, BFSP1, BFSP2, BHLHA15, BHLHE40, BHLHE41, BHMT2, BICD1, BICD2, BICDL1, BICDL3P, BICRA, BIK, BIN1, BIN2, BIN3, BIRC2, BIRC3,
BIRC5, BIRC6, BIVM, BKGD, BLCAP, BLK, BLM, BLMH, BLNK, BLOC1S1, BLOC1S1-RDH5, BLOC1S2, BLOC1S3, BLOC1S4, BLOC1S5, BLOC1S5-TXNDC5, BLOC1S6, BLTP2, BLVRA, BLZF1, BMAL2, BMF, BMI1, BMP2K, BMP4,
BMPR1A, BMPR1B, BMPR2, BMS1, BMS1P4, BNC1, BNC2, BNIP1, BNIP2, BNIP3, BNIP3L, BOD1, BOD1L1, BOK, BOK-AS1, BOLA1, BOLA2, BOLA2B, BOLA3, BOLA3-DT, BOP1, BORA, BORCS5, BORCS6, BORCS7,
BORCS7-ASMT, BORCS8, BORCS8-MEF2B, BPGM, BPHL, BPIFB1, BPIFB2, BPNT1, BPTF, BRAF, BRAP, BRAT1, BRCA1, BRCA2, BRCC3, BRD10, BRD3, BRD3OS, BRD4, BRD7P3, BRD8, BRD9, BRF1, BRF2, BRI3,
BRI3BP, BRICD5, BRIP1, BRIX1, BRK1, BRME1, BRMS1, BRMS1L, BROX, BRPF1, BRPF3, BRWD1, BRWD1-AS1, BRWD3, BSCL2, BSDC1, BSG, BST2, BTAF1, BTBD1, BTBD10, BTBD17, BTBD18, BTBD19, BTBD3,
BTBD7, BTBD9, BTC, BTD, BTF3, BTF3L4, BTG1, BTG2, BTG3, BTK, BTLA, BTN3A2, BTRC, BUB1, BUB1B, BUB3, BUD13, BUD31, BYSL, BZW1, BZW2, C10orf55, C10orf62, C10orf67, C10orf88,
C10orf95, C11orf24, C11ORF48, C11orf52, C11orf58, C11orf65, C11orf68, C11orf71, C11orf91, C12orf42, C12orf43, C12orf57, C12orf60, C14orf119, C14orf132, C14orf180, C14orf93, C15orf40, C15orf61, C15orf62, C16orf46, C16orf54, C16orf86, C16orf95, C16orf96,
C17orf100, C17orf58, C17orf75, C18ORF21, C18orf32, C18orf54, C18orf63, C19orf12, C19orf25, C19orf33, C19orf44, C19orf47, C19orf48P, C19orf53, C19orf73, C1D, C1GALT1, C1GALT1C1, C1orf115, C1orf122, C1orf159, C1orf162, C1orf174, C1orf185, C1orf210,
C1orf216, C1orf220, C1orf35, C1orf50, C1orf52, C1orf53, C1orf54, C1orf56, C1orf74, C1QBP, C1QC, C1QTNF2, C1QTNF3-AMACR, C1QTNF6, C1RL, C1RL-AS1, C20orf141, C20orf144, C20orf203, C20orf204, C20orf96, C21orf58, C21orf91, C21orf91-OT1, C22orf39,
C22orf46P, C2CD2, C2CD2L, C2CD3, C2CD4A, C2CD5, C2orf15, C2orf42, C2orf68, C2orf69, C2orf72, C2orf76, C2orf78, C2orf81, C3, C3orf18, C3orf38, C3orf49, C3orf52, C3orf62, C3orf70, C4BPA, C4BPB, C4orf33, C4orf36,
C4orf46, C4orf51, C5, C5AR1, C5orf15, C5orf22, C5orf24, C5orf34, C5orf52, C5orf63, C6orf120, C6orf132, C6orf52, C6orf62, C6orf89, C7orf25, C7orf57, C8A, C8B, C8G, C8orf33, C8orf44, C8orf44-SGK3, C8orf58, C8orf76,
C8orf82, C9orf152, C9orf163, C9orf40, C9orf43, C9orf72, C9orf78, C9orf85, CA11, CA12, CA13, CA5A, CA5BP1, CA8, CAAP1, CAB39, CAB39L, CABIN1, CABLES1, CABLES2, CABYR, CACFD1, CACHD1, CACNA1E, CACNA1H,
CACNA1S, CACNA2D1, CACNB1, CACNB3, CACNB4, CACNG4, CACTIN, CACTIN-AS1, CACUL1, CACYBP, CAD, CAGE1, CAHM, CALCB, CALCOCO1, CALCOCO2, CALCRL, CALD1, CALHM3, CALHM6, CALM1, CALM2, CALM3, CALML4, CALML6,
CALR, CALR3, CALU, CAMK1, CAMK2D, CAMK2G, CAMK2N2, CAMK4, CAMKK2, CAMKMT, CAMKV, CAMLG, CAMP, CAMSAP1, CAMSAP2, CAMTA1, CAMTA2, CAND1, CANT1, CANX, CAP1, CAP2, CAPG, CAPN1, CAPN10,
CAPN11, CAPN14, CAPN15, CAPN2, CAPN5, CAPN7, CAPNS1, CAPRIN1, CAPRIN2, CAPS, CAPS2, CAPZA1, CAPZA2, CAPZB, CARD10, CARD11, CARD19, CARD8, CARD8-AS1, CARD9, CARF, CARHSP1, CARINH, CARM1, CARMIL2,
CARMIL3, CARNMT1, CARNS1, CARS1, CARS2, CASC2, CASC3, CASD1, CASK, CASKIN2, CASP10, CASP2, CASP3, CASP4, CASP6, CASP7, CASP8, CASP8AP2, CASP9, CASQ1, CAST, CASTOR1, CASTOR3P, CASZ1, CAT,
CATIP, CATSPER2P1, CATSPER4, CATSPERD, CATSPERG, CAV1, CAV2, CAVIN1, CAVIN2, CAVIN3, CBARP, CBFA2T2, CBFA2T3, CBFB, CBL, CBLB, CBLC, CBLL1, CBLN3, CBR1, CBR3, CBR4, CBX1, CBX2, CBX3,
CBX3P2, CBX4, CBX5, CBX6, CBX7, CBX8, CBY1, CBY2, CBY3, CC2D1A, CC2D1B, CC2D2B, CCAR1, CCAR2, CCDC102A, CCDC102B, CCDC106, CCDC107, CCDC110, CCDC112, CCDC117, CCDC12, CCDC121, CCDC122, CCDC124,
CCDC126, CCDC127, CCDC13, CCDC134, CCDC137, CCDC138, CCDC14, CCDC141, CCDC142, CCDC144A, CCDC144BP, CCDC144CP, CCDC146, CCDC148, CCDC15, CCDC150, CCDC152, CCDC157, CCDC159, CCDC162P, CCDC163, CCDC167, CCDC170, CCDC171, CCDC174,
CCDC177, CCDC18, CCDC183, CCDC186, CCDC191, CCDC197, CCDC24, CCDC25, CCDC28A, CCDC28B, CCDC32, CCDC33, CCDC34, CCDC38, CCDC39, CCDC40, CCDC43, CCDC47, CCDC50, CCDC51, CCDC54, CCDC57, CCDC59, CCDC6, CCDC61,
CCDC62, CCDC63, CCDC66, CCDC69, CCDC7, CCDC71, CCDC71L, CCDC74A, CCDC77, CCDC78, CCDC8, CCDC80, CCDC82, CCDC83, CCDC85A, CCDC85B, CCDC86, CCDC87, CCDC88A, CCDC88B, CCDC88C, CCDC89, CCDC9, CCDC90B, CCDC92,
CCDC93, CCDC97, CCDC9B, CCL15, CCL16, CCL2, CCL20, CCL22, CCL25, CCL3, CCL3L1, CCL3L3, CCL4, CCL4L1, CCL4L2, CCL5, CCM2, CCN1, CCN2, CCN3, CCNA2, CCNB1, CCNB1IP1, CCNB2, CCNC,
CCND1, CCND2, CCND3, CCNDBP1, CCNE1, CCNE2, CCNF, CCNG1, CCNG2, CCNH, CCNI, CCNJ, CCNJL, CCNK, CCNL1, CCNL2, CCNO, CCNT1, CCNT2, CCNYL1, CCP110, CCPG1, CCR1, CCR10, CCR4,
CCR5, CCR6, CCR7, CCR8, CCR9, CCS, CCSER1, CCSER2, CCT2, CCT3, CCT4, CCT5, CCT6A, CCT6A2P, CCT6A3P, CCT6B, CCT7, CCT8, CCZ1, CCZ1B, CD101, CD109, CD14, CD151, CD164,
CD19, CD1D, CD200, CD200R1, CD22, CD226, CD244, CD27, CD274, CD276, CD28, CD2AP, CD2BP2, CD300A, CD300C, CD302, CD320, CD37, CD38, CD40, CD44, CD46, CD48, CD52, CD53,
CD55, CD58, CD59, CD5L, CD63, CD68, CD69, CD7, CD70, CD72, CD74, CD79A, CD79B, CD80, CD82, CD83, CD86, CD8A, CD9, CDADC1, CDC123, CDC14A, CDC16, CDC20, CDC23,
CDC25A, CDC25B, CDC25C, CDC26, CDC27, CDC34, CDC37, CDC37L1, CDC40, CDC42, CDC42BPA, CDC42BPB, CDC42EP1, CDC42EP2, CDC42EP3, CDC42EP4, CDC42SE1, CDC42SE2, CDC45, CDC5L, CDC6, CDC7, CDC73, CDCA2, CDCA3,
CDCA4, CDCA5, CDCA7, CDCA7L, CDCA8, CDCP1, CDH1, CDH17, CDH2, CDH24, CDHR2, CDIN1, CDIP1, CDIPT, CDK1, CDK10, CDK11A, CDK11B, CDK12, CDK13, CDK14, CDK16, CDK17, CDK18, CDK19,
CDK2, CDK2AP1, CDK2AP2, CDK4, CDK5, CDK5R1, CDK5RAP1, CDK5RAP2, CDK5RAP3, CDK6, CDK7, CDK8, CDK9, CDKAL1, CDKL1, CDKL2, CDKL3, CDKL5, CDKN1A, CDKN1B, CDKN1C, CDKN2A, CDKN2A-AS1, CDKN2AIP, CDKN2B,
CDKN2B-AS1, CDKN2C, CDKN2D, CDKN3, CDNF, CDON, CDPF1, CDR2, CDR2L, CDRT4, CDS1, CDS2, CDT1, CDV3, CEACAM1, CEBPA, CEBPB, CEBPD, CEBPE, CEBPG, CEBPZ, CELF1, CELF6, CELSR1, CELSR3,
CEMIP, CEMP1, CENATAC, CENPA, CENPBD1P, CENPC, CENPE, CENPF, CENPH, CENPI, CENPK, CENPL, CENPM, CENPN, CENPO, CENPP, CENPQ, CENPS, CENPS-CORT, CENPT, CENPU, CENPV, CENPW, CEP104, CEP112,
CEP120, CEP131, CEP135, CEP15, CEP152, CEP162, CEP164, CEP170, CEP170B, CEP19, CEP192, CEP20, CEP250, CEP290, CEP295, CEP350, CEP41, CEP43, CEP44, CEP55, CEP57, CEP57L1, CEP63, CEP68, CEP70,
CEP76, CEP78, CEP83, CEP85, CEP85L, CEP89, CEP95, CEP97, CEPT1, CERCAM, CERK, CERS4, CERS5, CERS6, CERT1, CES1, CES2, CES5AP1, CETN3, CETN4P, CFAP119, CFAP144, CFAP20, CFAP210, CFAP221,
CFAP263, CFAP276, CFAP298, CFAP36, CFAP410, CFAP418, CFAP43, CFAP45, CFAP52, CFAP53, CFAP57, CFAP58, CFAP61, CFAP68, CFAP69, CFAP70, CFAP74, CFAP97, CFAP97D1, CFD, CFDP1, CFI, CFL1, CFL1P1, CFL2,
CFLAR, CFLAR-AS1, CFP, CGAS, CGB5, CGGBP1, CGN, CGRRF1, CHAC1, CHAC2, CHAF1A, CHAMP1, CHCHD1, CHCHD10, CHCHD2, CHCHD3, CHCHD4, CHCHD5, CHCHD6, CHCHD7, CHD1, CHD1L, CHD2, CHD3, CHD4,
CHD5, CHD6, CHD7, CHD8, CHD9, CHDH, CHEK1, CHEK2, CHERP, CHFR, CHGB, CHI3L2, CHIC2, CHKA, CHKB, CHKB-CPT1B, CHLSN, CHM, CHMP1A, CHMP1B, CHMP2A, CHMP2B, CHMP3, CHMP4A, CHMP4B,
CHMP4C, CHMP5, CHMP6, CHORDC1, CHP1, CHP2, CHPF, CHPF2, CHPT1, CHRAC1, CHRD, CHRM1, CHRNA6, CHRNA9, CHRNB2, CHRNB3, CHRNE, CHST10, CHST11, CHST12, CHST13, CHST14, CHST15, CHST2, CHST3,
CHST6, CHST7, CHSY1, CHTF18, CHTF8, CHTOP, CHUK, CHURC1, CHURC1-FNTB, CIAO1, CIAO2A, CIAO2B, CIAO3, CIAPIN1, CIB1, CIB2, CIB4, CIC, CIDECP1, CIITA, CILK1, CILP, CIMAP1B, CIMIP2C, CIMIP5,
CIMIP6, CINP, CIP2A, CIPC, CIRBP, CIRBP-AS1, CIROZ, CIRSR, CISD1, CISD2, CISD3, CISH, CITED2, CITED4, CIZ1, CKAP2, CKAP2L, CKAP5, CKB, CKLF, CKLF-CMTM1, CKMT2, CKS1B, CKS2, CLASP1,
CLASP2, CLASRP, CLBA1, CLCC1, CLCF1, CLCN1, CLCN2, CLCN3, CLCN6, CLCN7, CLDN1, CLDN12, CLDN16, CLDN3, CLDN4, CLDN6, CLDN7, CLDN9, CLDND1, CLDND2, CLEC16A, CLEC17A, CLEC2D, CLEC7A, CLECL1,
CLGN, CLHC1, CLIC3, CLIC4, CLINT1, CLIP1, CLIP2, CLIP4, CLK1, CLK2, CLK4, CLMB, CLMN, CLN3, CLN5, CLN6, CLN8, CLNK, CLNS1A, CLOCK, CLP1, CLPB, CLPP, CLPTM1, CLPTM1L,
CLPX, CLRN2, CLSPN, CLSTN1, CLSTN3, CLTA, CLTB, CLTC, CLU, CLUH, CLUHP3, CLYBL, CMAHP, CMAS, CMC1, CMC2, CMC4, CMKLR1, CMPK1, CMSS1, CMTM2, CMTM4, CMTM6, CMTM8, CMTR1,
CMTR2, CNBP, CNDP2, CNEP1R1, CNGB1, CNIH1, CNIH4, CNKSR2, CNKSR3, CNN2, CNN3, CNNM2, CNNM3, CNOT1, CNOT10, CNOT11, CNOT2, CNOT3, CNOT4, CNOT6, CNOT6L, CNOT7, CNOT8, CNOT9, CNP,
CNPPD1, CNPY2, CNPY3, CNPY4, CNR1, CNR2, CNRIP1, CNST, CNTD1, CNTF, CNTFR, CNTLN, CNTN2, CNTNAP1, CNTROB, COA1, COA3, COA4, COA5, COA6, COA7, COA8, COASY, COBL, COBLL1,
COCH, COG1, COG2, COG3, COG4, COG5, COG7, COG8, COIL, COL11A1, COL12A1, COL14A1, COL16A1, COL18A1, COL18A1-AS1, COL19A1, COL1A1, COL20A1, COL21A1, COL26A1, COL27A1, COL28A1, COL2A1, COL3A1, COL4A3,
COL4A4, COL4A5, COL4A6, COL5A1, COL5A3, COL6A4P1, COL7A1, COL9A2, COL9A3, COLCA1, COLEC10, COLEC11, COLEC12, COLGALT1, COLGALT2, COMMD1, COMMD10, COMMD2, COMMD3, COMMD3-BMI1, COMMD4, COMMD5, COMMD6, COMMD7, COMMD8,
COMMD9, COMT, COMTD1, COP1, COPA, COPB1, COPB2, COPE, COPG1, COPRS, COPS2, COPS3, COPS4, COPS5, COPS6, COPS7A, COPS7B, COPS8, COPS9, COPZ1, COQ10A, COQ10B, COQ2, COQ3, COQ4,
COQ5, COQ6, COQ7, COQ8A, COQ8B, COQ9, CORIN, CORO1A, CORO1B, CORO1C, CORO2A, CORO2B, CORO6, CORO7, CORO7-PAM16, COTL1, COX10, COX11, COX14, COX15, COX16, COX17, COX18, COX19, COX20,
COX4I1, COX5A, COX5B, COX6A1, COX6B1, COX6C, COX7A2, COX7A2L, COX7B, COX7C, COX8A, COXFA4, COXFA4L2, CP, CPA4, CPAP, CPB2, CPE, CPEB2, CPEB3, CPEB4, CPED1, CPLANE2, CPLX2, CPN1,
CPN2, CPNE1, CPNE2, CPNE3, CPNE8, CPOX, CPPED1, CPQ, CPS1, CPSF1, CPSF2, CPSF3, CPSF4, CPSF4L, CPSF6, CPSF7, CPT1A, CPT1C, CPT2, CPXM1, CR1, CR2, CRABP2, CRACR2A, CRACR2B,
CRADD, CRAT, CRBN, CRCP, CREB1, CREB3, CREB3L2, CREB3L4, CREBL2, CREBRF, CREBZF, CREG1, CRELD1, CRELD2, CREM, CRH, CRIM1, CRIP2, CRIPT, CRISPLD2, CRK, CRKL, CRLF2, CRLF3, CRLS1,
CRNDE, CROT, CRPPA, CRTAP, CRTC1, CRTC2, CRY1, CRY2, CRYAB, CRYBB1, CRYBB2, CRYBB2P1, CRYBG1, CRYBG2, CRYGC, CRYM, CRYZ, CRYZL1, CS, CSAD, CSDE1, CSE1L, CSF1, CSF2RB, CSF3,
CSGALNACT2, CSK, CSKMT, CSNK1A1, CSNK1D, CSNK1E, CSNK1G1, CSNK1G2, CSNK1G3, CSNK2A1, CSPG4, CSPP1, CSRNP1, CSRNP2, CSRP1, CSRP3, CST3, CST6, CSTB, CSTF1, CSTF2, CSTF2T, CSTF3, CSTPP1, CTBP1,
CTBP1-DT, CTBP2, CTBS, CTC1, CTCF, CTDNEP1, CTDP1, CTDSP1, CTDSP2, CTDSPL, CTDSPL2, CTF1, CTH, CTHRC1, CTIF, CTNNA1, CTNNA3, CTNNAL1, CTNNB1, CTNNBIP1, CTNNBL1, CTNND1, CTNS, CTPS1, CTR9,
CTRB1, CTSA, CTSB, CTSC, CTSD, CTSE, CTSH, CTSO, CTSS, CTSZ, CTTN, CTTNBP2NL, CTU1, CTU2, CTXN1, CUEDC1, CUEDC2, CUL1, CUL2, CUL3, CUL4A, CUL5, CUL7, CUL9, CUTA,
CUTC, CUX1, CWC15, CWC22, CWC25, CWC27, CWF19L1, CWF19L2, CX3CL1, CXADR, CXCL10, CXCL17, CXCL8, CXCR3, CXCR4, CXCR5, CXorf38, CXorf58, CXXC1, CXXC4, CXXC5, CYB561, CYB561A3, CYB561D1, CYB561D2,
CYB5A, CYB5B, CYB5D1, CYB5D2, CYB5R2, CYB5R3, CYB5R4, CYB5R5, CYBA, CYBC1, CYBRD1, CYC1, CYCS, CYFIP1, CYFIP2, CYGB, CYLD, CYP17A1, CYP1A1, CYP1B1, CYP1B1-AS1, CYP20A1, CYP26A1, CYP26B1, CYP27A1,
CYP2D6, CYP2R1, CYP2U1, CYP2W1, CYP39A1, CYP3A43, CYP3A5, CYP3A7, CYP46A1, CYP4F11, CYP4F12, CYP4F3, CYP4V2, CYP51A1, CYP7A1, CYP8B1, CYREN, CYRIA, CYRIB, CYS1, CYSLTR1, CYSRT1, CYSTM1, CYTH1, CYTH2,
CYTH3, CYTIP, CYTOR, CZIB, D2HGDH, DAAM1, DAB2, DAB2IP, DACT1, DACT3, DAD1, DAG1, DAGLA, DAGLB, DALRD3, DANCR, DAP, DAP3, DAPK1, DAPK2, DAPK3, DAPL1, DAPP1, DARS1, DARS2,
DAW1, DAZAP1, DAZAP2, DAZL, DBF4, DBF4B, DBI, DBIL5P, DBN1, DBNDD1, DBNDD2, DBNL, DBP, DBR1, DBT, DBX1, DCAF10, DCAF11, DCAF12, DCAF13, DCAF16, DCAF17, DCAF4, DCAF5, DCAF6,
DCAF7, DCAF8, DCAKD, DCBLD1, DCBLD2, DCDC1, DCDC2, DCDC2B, DCHS1, DCHS2, DCK, DCLK2, DCLRE1A, DCLRE1B, DCLRE1C, DCP1A, DCP1B, DCP2, DCPH1, DCPS, DCTD, DCTN1, DCTN4, DCTN5, DCTN6,
DCTPP1, DCUN1D1, DCUN1D2, DCUN1D3, DCUN1D4, DCUN1D5, DCXR, DDA1, DDAH1, DDAH2, DDB1, DDB2, DDC, DDHD1, DDHD2, DDI2, DDIAS, DDIT3, DDIT4, DDN, DDO, DDOST, DDR2, DDRGK1, DDX1,
DDX10, DDX11, DDX11L10, DDX11L2, DDX12P, DDX17, DDX18, DDX19A, DDX19B, DDX20, DDX21, DDX23, DDX24, DDX25, DDX27, DDX28, DDX31, DDX39A, DDX39B, DDX3X, DDX3Y, DDX41, DDX42, DDX43, DDX46,
DDX47, DDX49, DDX5, DDX50, DDX51, DDX52, DDX54, DDX55, DDX56, DDX59, DDX6, DDX60L, DEAF1, DECR1, DECR2, DEDD, DEDD2, DEF6, DEF8, DEGS1, DEK, DELE1, DEMA1, DENND10, DENND10P1,
DENND1A, DENND1B, DENND1C, DENND2B, DENND2C, DENND2D, DENND3, DENND4A, DENND4B, DENND5A, DENND5B, DENND6A, DENND6B, DENR, DEPDC1, DEPDC1B, DEPDC4, DEPDC5, DEPDC7, DEPP1, DEPTOR, DERA, DERL1, DERL2, DERL3,
DESI1, DESI2, DET1, DFFA, DFFB, DGAT1, DGAT2, DGCR2, DGCR6L, DGCR8, DGKA, DGKB, DGKD, DGKE, DGKG, DGKH, DGLUCY, DGUOK, DHCR24, DHCR7, DHDDS, DHFR, DHFR2, DHODH, DHPS,
DHRS1, DHRS11, DHRS12, DHRS13, DHRS2, DHRS3, DHRS4, DHRS4-AS1, DHRS4L1, DHRS4L2, DHRS7, DHRS7B, DHTKD1, DHX15, DHX29, DHX30, DHX32, DHX33, DHX34, DHX35, DHX36, DHX37, DHX38, DHX40, DHX57,
DHX58, DHX8, DHX9, DIABLO, DIAPH1, DIAPH2, DIAPH3, DICER1, DICER1-AS1, DIDO1, DIMT1, DIP2A, DIP2B, DIPK1A, DIPK1B, DIPK2A, DIRAS2, DIRC1, DIS3, DIS3L, DIS3L2, DISC1, DISP1, DISP3, DIXDC1,
DKFZP434A062, DKFZP434J0226, DKFZP586I1420, DKK1, DKKL1, DLAT, DLD, DLEU1, DLEU2, DLG1, DLG2, DLG4, DLG5, DLGAP5, DLK2, DLL4, DLST, DLX2, DLX3, DLX4, DLX5, DLX6, DMAC2, DMAC2L, DMAP1,
DMGDH, DMPK, DMRT2, DMTF1, DMTN, DMWD, DMXL1, DMXL2, DNA2, DNAAF1, DNAAF19, DNAAF2, DNAAF3, DNAAF5, DNAAF8, DNAAF9, DNAH10, DNAH14, DNAH7, DNAH8, DNAI1, DNAI7, DNAJA1, DNAJA2, DNAJA3
